ZNF696 (zinc finger protein 696)
Homo sapiens, ChEA3 tissue library, liver

Content: genes co-expressed with the factor in samples of this tissue

Co-expressed genes (300):
PUF60 GPAA1 BOP1 TIGD5 SCRIB HSF1 GLI4 PPP1R16A ZFP41 TSNARE1 THEM6 HGH1 ADCK5 SACK1H ZFTRAF1 SHARPIN PYCR3 MAF1 EXOSC4 TRMT61A ASB16 PARP10 TOP1MT GRINA GSDMD
ZNF517 FAM222A VPS28 KLHDC3 E4F1 RRS1 EEF1D C1orf35 OPLAH FBXL6 AMDHD2 APBA3 AARS2 BRAT1 CPSF1 COMMD5 MED16 ALDH16A1 LRRC14 TONSL CLN6 TRMT2A ZNF707 TMUB1 ZNF687
CCDC142 TSSK6 CACTIN DOHH ZNF672 RBM42 AP5Z1 ZC3H3 ATG9A ABCD1 POLRMT SLC33A2 DHX34 WDR18 TBL3 PSMD4 RNPEPL1 SLC12A9 COX8A DPM3 NDUFB7 RP11-514P8.6 IRF2BP1 CCDC124 EGLN2
ZNF282 CDC42EP4 ZNF219 RECQL4 NAIF1 UCKL1 ASLP1 MRM1 C19orf25 ZNF784 GMEB2 CHST13 STX10 FAAP100 INTS1 APC2 RPS5 NFKBIL1 IGSF8 NECAB3 DDX49 RHBDD3 CYC1 VPS51 NCLN
ALG12 C19orf47 TRABD ZBTB7B CAPN15 ANKRD16 GTPBP6 USP19 ZFPL1 TMEM115 UBA52 ZNF787 TMEM161A RP11-460E7.8 ZNF628 HSPB1 IP6K1 PPP1R37 MAP3K11 HS1BP3 NAPRT SLC26A1 UNKL PIAS4 KCNG2
BTBD2 POLD1 RPLP1 FGFR4 MON1A SCAMP3 FAM53A CCDC71 AJM1 PLOD3 CEP131 SAC3D1 EIF3G DHX30 PFKL DHX16 HDAC5 SPATC1 FP325331.1 LAGE3 TELO2 SF3B4 ABHD8 DDX54 PFDN2
NCKIPSD PDAP1 FZR1 MZT2B TAF6 GPS1 RPS28 FASTK RPL8 JMJD4 DUS3L MRPL4 ZNF335 NR2F6 ZNF526 RANGAP1 APOE CAPN10 LRP3 YDJC AMIGO3 ABCB8 ABHD16B STRN4 MZT2A
CCDC97 SAMD10 MAD1L1 BORCS8 SGTA TRAF7 MYH14 INO80B EHMT2 DNAAF5 CC2D1A XRCC3 SLC38A10 BOLA2B SH3BP5L DVL1 ZNF428 TAB1 RTEL1 XAB2 SART1 CLPTM1 ZNF777 BRF1 RETREG2
FGFRL1 LMF2 CLDN15 MLST8 GTPBP3 RPL30 CORO1B ZNF574 RP11-958N24.1 AP2A1 EEFSEC UBL7 MIB2 MROH1 ZNF837 KIFC2 PIN1 ADISSP FAU FAM3A WDR97 DNPH1 REPIN1 PPP6R1 WIZ
SLC39A3 APEH RAP2CP1 LZTR1 DDRGK1 FKBP8 CBY3 POLR2L TNRC18 OXLD1 RPLP2 RTN4R TRIM65 CTB-50L17.10 TMEM150B LSM7 PEX10 C8orf82 IDUA THOP1 THAP7 ZNF865 CCHCR1 MED29 PGLS
TEDC2 PUS1 NRBP2 PTPN23 PAK4 TSC2 ZNF444 ACOT8 EPN1 CCDC22 RP11-1212A22.1 GLMP RPL23AP42 SNAP47 RNF31 CHLSN RPS21 TUSC2 MROH6 KLHL22 FBXW5 ZNF142 SPSB2 ZNF775 TMEM201
IMPDH1P6 MBD3 B3GAT3 GRWD1 RNF187 RAB5C VARS1 ZNF213 FBXL18 MRPL12 ESS2 ZNF512B CRTC1 NR1H2 CLPP GNB1L AC009237.8 FASN PIGT PPFIA3 EPPK1 RPS15 H2AX TAOK2 PKD1P1
